Disease: breast ductal carcinoma
Species: Xenopus tropicalis
Database: Alliance of Genome Resources disease annotations
Description: A breast carcinoma that derives from the lining of milk ducts.
Identifier: DOID:3007
Synonyms: BREAST DUCTAL ADENOCARCINOMA; ductal breast carcinoma; duct carcinoma
Parent terms: is a breast carcinoma; is a Ductal Carcinoma
Child terms with annotated genes: invasive ductal carcinoma (55)
Evidence codes: IEA electronic annotation

Associated genes (10):
- bcar1 (BCAR1, Cas family scaffold protein): implicated via orthology, IEA based on BCAR1 (Hsa)
- bsg (basigin (Ok blood group)): marker via orthology, IEA based on BSG (Hsa)
- cd44 (CD44 molecule (IN blood group)): implicated via orthology, IEA based on CD44 (Hsa)
- ebag9 (estrogen receptor binding site associated, antigen, 9): marker via orthology, IEA based on EBAG9 (Hsa)
- plk4 (polo like kinase 4): marker via orthology, IEA based on PLK4 (Hsa)
- rictor (RPTOR independent companion of MTOR, complex 2): implicated via orthology, IEA based on RICTOR (Hsa)
- slco1b3 (solute carrier organic anion transporter family member 1B3): marker via orthology, IEA based on SLCO1B3 (Hsa)
- tnfrsf10b (tumor necrosis factor receptor superfamily member 10b): marker via orthology, IEA based on TNFRSF10A (Hsa)
- tp73 (tumor protein p73): marker via orthology, IEA based on TP73 (Hsa)
- xiap (X-linked inhibitor of apoptosis): marker via orthology, IEA based on XIAP (Hsa)

Further genes annotated to more specific terms (53):
adam28, adam28.2, adam28.3, adam28.4, adgrb1, akt1, anxa1, anxa1.3, anxa2, ar, areg, arpc2, aurka, brms1, cav1, ccl5, cdkn2b, clu, crkl, csnk1e, dlg1, ezh2, fgd1, fhit, foxc1,
hif1a, hoxb7, hsd17b1, il18, inha, jup, kiss1, kit, LOC100496716, LOC105946911, LOC116409544, map2k4, met, mier3, mmp13l, nefl, ntrk3, pcna, prkci, rad50, runx3, socs1, socs2, socs3, tmbim6,
ubr5, wif1, xrcc1
